Set: Albright's hereditary osteodystrophy
Species: Homo sapiens
Database: Enrichr library DisGeNET
Set type: genes associated with a disease
Resource: https://www.disgenet.org

Genes (14):
ADCY10, ASAH1, CFTR, COASY, GHRH, GNAS, GPC1, GPR35, PHPT1, PTH, SOX3, STK25, STX16, VIP
